# NR0B2 (nuclear receptor subfamily 0 group B member 2)

Organism: Homo sapiens
Source: TFLink, small-scale evidence

Targets (9):
- ABCB11 (ATP binding cassette subfamily B member 11): inferred by curator [IntAct_via_DoRothEA]; PMID 25675114, 24234451
- APOC3 (apolipoprotein C3): inferred by curator [TRRUST]; PMID 20516075, 29087512
- CYP27A1 (cytochrome P450 family 27 subfamily A member 1): inferred by curator [TRRUST]; PMID 29087512, 15581596
- CYP7A1 (cytochrome P450 family 7 subfamily A member 1): inferred by curator [KEGG_via_DoRothEA, TRRUST]; PMID 15358835, 29087512, 15581596, 27899662
- CYP8B1 (cytochrome P450 family 8 subfamily B member 1): inferred by curator [TRRUST]; PMID 29087512, 15581596
- E2F1 (E2F transcription factor 1): inferred by curator [TRRUST]; PMID 18657049, 29087512
- G6PC1 (glucose-6-phosphatase catalytic subunit 1): inferred by curator [TRRUST]; PMID 15358835, 29087512
- PCK2 (phosphoenolpyruvate carboxykinase 2, mitochondrial): inferred by curator [TRRUST]; PMID 15358835, 29087512, 17094771
- PTGS2 (prostaglandin-endoperoxide synthase 2): inferred by curator [TRRUST]; PMID 29087512, 21613300
